THIOGUANINE
Homo sapiens, Enrichr library DGIdb Drug Targets 2024

Set type: protein targets of a drug or compound
Resource: https://dgidb.org/

Genes (25):
AR, BMP7, CPT1A, DOK5, EHMT2, GATA3, GDA, GGH, HBB, HPGD, IDH1, IGHMBP2, IMPDH1, KDM4A, LINC00251, NAT1, NFE2L2, NT5C2, NUDT15, PAX8, PNPLA3, PRPS1, SLC28A3, UGT1A1, XDH
